# KNTC1 human tf ARCHS4 coexpression

Organism: Homo sapiens
Source: Enrichr library ARCHS4 TFs Coexp
Set type: genes whose expression correlates most with the named gene across public RNA-seq samples
Resource: http://amp.pharm.mssm.edu/archs4

Genes (299):
AASS, ACTL6A, AHCTF1, ANAPC1, ANLN, ANP32E, ARHGAP11A, ARHGAP11B, ARHGAP19, ASPM, ATAD2, ATAD5, AURKB, BARD1, BIRC5, BLM, BRCA1, BRCA2, BRIP1, BUB1, BUB1B, BUB3, C18orf54, CAD, CBX5,
CCDC138, CCDC14, CCNA2, CCNB1, CCNB2, CCNF, CCT3, CCT5, CCT6A, CCT8, CDC25A, CDC45, CDC6, CDC7, CDCA2, CDCA3, CDCA5, CDCA7, CDCA7L, CDK1, CDK2, CENPE, CENPI, CENPK, CENPN,
CENPO, CENPU, CEP152, CEP192, CEP55, CEP85, CHAF1A, CHEK1, CHML, CIP2A, CIT, CKAP2L, CKAP5, CLSPN, CNOT1, CPAP, CPSF3, CSE1L, CSTF1, CTPS1, DCP2, DDX11, DDX12P, DDX21, DDX46,
DEK, DEPDC1, DEPDC1B, DHFR, DHX15, DHX9, DIAPH3, DLGAP5, DNA2, DNAJC9, DSN1, DTL, E2F8, ECT2, EPRS1, ERCC6L, ESCO2, ESPL1, EXO1, EZH2, FAM111B, FANCA, FANCD2, FBXO5, FEN1,
FOXM1, G2E3, G3BP1, GART, GEN1, GINS1, GINS2, GMNN, GMPS, H2AZ1, HAT1, HAUS5, HAUS6, HAUS8, HEATR1, HELLS, HJURP, HMGB2, HMMR, HNRNPA1, HNRNPR, HNRNPU, HSPD1, IARS1, IGF2BP1,
IGF2BP3, ILF2, INCENP, IPO5, IQGAP3, KDM1A, KIF11, KIF14, KIF15, KIF20A, KIF20B, KIF22, KIF23, KIF2C, KIF4A, KIFC1, KPNB1, LARS1, LBR, LDHB, LIG1, LMNB1, LRPPRC, MAD2L1, MASTL,
MCM10, MCM2, MCM3, MCM4, MCM6, MCM7, MCM8, MDC1, MELK, MIS18BP1, MKI67, MMS22L, MPHOSPH9, MRE11, MSH2, MSH6, MTFR2, MTHFD1, MTHFD2, MTOR, MYBL2, MYO19, NAA25, NASP, NCAPD2,
NCAPD3, NCAPG, NCAPG2, NCAPH, NCBP1, NDC1, NDC80, NEIL3, NEMP1, NOLC1, NONO, NOP58, NSD2, NUF2, NUP153, NUP155, NUP188, NUP205, NUP37, NUP43, NUP50, NUSAP1, ORC1, PAICS, PARP1,
PARPBP, PBK, PCLAF, PCNA, PDS5A, PFAS, PLK4, POLA1, POLA2, POLD3, POLE, POLE2, POLQ, PPAT, PPP6R3, PRIM1, PRIM2, PRKDC, PTCD3, QSER1, RACGAP1, RAD51AP1, RAD54B, RAD54L, RAN,
RANBP2, RBBP8, RBM15, RBMX, RCC2, RFC1, RFC3, RFC4, RFC5, RFWD3, RIF1, RP11-536L3.4, RRM1, RRM2, RTTN, SAE1, SASS6, SENP1, SF3B3, SGO1, SHCBP1, SINHCAF, SKA1, SKA3, SKP2,
SMARCC1, SMC1A, SMC2, SMC3, SMC4, SNRNP200, SNX5, SPAG5, SPDL1, SRPK1, SRSF1, SRSF10, SRSF3, SSRP1, STIL, SUPT16H, SUZ12, SYNCRIP, TARS1, TASOR2, TCF19, THRAP3, TICRR, TIMELESS, TMPO,
TOPBP1, TPR, TPX2, TTF2, TTK, TUBA1B, UBA2, UBE2T, UBR5, USP1, USP37, VRK1, WDHD1, WDR76, WEE1, XPO1, XPO5, XRCC2, XRCC5, ZGRF1, ZNF146, ZNF207, ZNF695, ZWINT
